Organism: Homo sapiens
Source: Gene Ontology annotations
Aspect: molecular function
Evidence codes: IDA direct assay

Genes annotated directly (2):
- GRK2 (G protein-coupled receptor kinase 2): enables, IDA PMID:19306925
- RALA (RAS like proto-oncogene A): enables, IDA PMID:19306925

GO term: Edg-2 lysophosphatidic acid receptor binding
Binding to an Edg-2 lysophosphatidic acid receptor.
Identifier: GO:0031755
Synonyms: LPA1 receptor binding
Parent terms: is a endothelial differentiation G protein-coupled receptor binding
